Transcription factor: E2F4 (E2F transcription factor 4)
Species: Homo sapiens
Database: ChEA3 tissue library, all tissues
Content: genes co-expressed with the factor in samples of this tissue

Co-expressed genes (300):
NEURL4, SYNPO2, SEH1L, MAZ, POLDIP2, AGO4, PPP1R9B, PPP6R1, SENP3, TRAK2, DCAF15, RBM4B, PTBP1, VARS1, CORO1C, PES1, PCBP1, CDC37, ATXN2L, ATAD3A, ZNF598, U2AF2, CSNK1G2, PCBP2, CTDNEP1,
WDR81, TMEM259, TRIM28, EIF3B, MOGS, CLUH, ANAPC2, CAPN15, REXO1, TFDP1, KLF16, SART1, AC027682.1, EEF1D, CARM1, PRCC, RIOX1, MEN1, RAB35, IRAK1, DHX37, UPF1, PPIL1, TOMM40, FKBP4,
ZNF316, OGFR, DUS1L, PRPF19, FBRS, RAVER1, HGS, GFER, NELFB, POLD1, AC093724.2, RP11-123K3.4, SH3BP1, NUP210, XAB2, STUB1, INO80E, GRK6, DNM2, PABPC4, SMG5, RAB1B, CLASRP, NOP53, PPAN,
HDGF, CRAMP1, NOP14, COASY, SRRT, TRAF7, RNF126, CSK, CCAR2, RANGAP1, MYBBP1A, ARL6IP4, SZRD1, AC131097.4, SMARCD2, HNRNPL, GATAD2A, RP11-343C2.9, FBXL6, DHX8, KCMF1, HIRA, SF1, PIEZO1, NACC1,
CDK3, NDOR1, MCM5, SF3A2, FADD, PRRC2A, TMEM250, DDX54, INTS1, MAF1, POLRMT, BAG6, AHSP, EIF4G1, CIZ1, TACC3, APH1A, RHOT2, DAZAP1, SLC4A2, ARHGEF2, CNOT3, ESRRA, LONP1, ISY1-RAB43,
UBTF, STRN4, OR2C3, RP11-23J9.7, TMEM102, KHSRP, EHBP1L1, NCLN, BAHD1, REXO4, CCDC71, EML3, PTGES2, KIAA0040, EIF5A, LMNB2, RCC1L, AKT1, PHRF1, AP1B1, ACIN1, STK11, FBXL19, YTHDF3, MYO18B,
RP11-402P6.9, GRK2, CCDC86, GCN1, ATXN7L3, CLCN7, FHOD1, MTA1, BSG, WDR5, EIF3C, HNRNPUL1, ADRM1, GNB2, SEPTIN9, MYBL2, PKN1, ZBTB45P1, CTD-2547E10.6, ZNF865, BET1L, RBM38, PPP1R12C, SNRNP70, SMPD4,
NOP9, TAOK2, GAK, RPS6KA4, TRIM55, SPTLC1P1, TYK2, ATP13A1, TRABD, AMDHD2, VPS51, BAX, E2F1, SF3A1, RPL29, IMPDH1, WDTC1, CHERP, LRRC59, RPS2P5, TATDN2, TELO2, SDF4, OGFOD2, LDB1,
MTA2, SCAF1, FLII, TRAP1, ESS2, RPS6KA1, ERF, TTLL12, PBX2, POM121, VPS11, EIF3G, PPP4C, KDM5C, UNC13D, MCM2, CMTR1, TCF3, HNRNPAB, EIF4H, PRMT2IP, SLC1A5, FPGS, NFATC3, NME2,
HSF1, CDC34, NOL6, PNPLA6, CAD, PRKCSH, TRMT1, SUPT5H, RP11-382B18.5, HCFC1, SBNO2, DPP7, DHX34, XX-FW81066F1.2, RP5-937E21.8, USP19, FURIN, PHF19, C6orf47, ZNF787, SLC38A5, PPP1R2, MRPS2, INCENP, AL365273.1,
RALY, THOP1, PCNX3, MAPKAPK2, TGFB1, MAFG, PA2G4, PSMD3, IPO4, RPL8, CPSF1, DHX38, MED15, ELF4, TAF1C, RP11-106M3.2, SYMPK, ALX3, TEPSIN, RPL23AP42, AXIN1, RP11-885B4.2, MAP3K11, RCC1, TTC7A,
CSPG4P13, RP11-1221G12.2, FBXW5, AKT1S1, REPIN1, SKIC2, ZDHHC5, TSSK2, RCC2, MCM3AP, PLEKHM2, HDAC7, PPP1R14B, TAF15, TKT, STK40, RUSF1, NUCB1, SBF1, NOC2L, GANAB, HDAC10, SRSF9, CTDP1, SUN2
